microRNA: hsa-miR-6820-3p
Species: Homo sapiens
Database: DIANA-TarBase v9

Targets supported by HITS-CLIP (40):
- PRKAR2B (protein kinase cAMP-dependent type II regulatory subunit beta)
- ASXL3 (ASXL transcriptional regulator 3)
- SELENOS (selenoprotein S)
- NLGN1 (neuroligin 1)
- UBR3 (ubiquitin protein ligase E3 component n-recognin 3)
- KPNA4 (karyopherin subunit alpha 4)
- SLC35B2 (solute carrier family 35 member B2)
- ZBTB21 (zinc finger and BTB domain containing 21)
- TBC1D15 (TBC1 domain family member 15)
- FAR1 (fatty acyl-CoA reductase 1)
- NNT (nicotinamide nucleotide transhydrogenase)
- CAMSAP1 (calmodulin regulated spectrin associated protein 1)
- CTCF (CCCTC-binding factor)
- MYL12B (myosin light chain 12B)
- WEE1 (WEE1 G2 checkpoint kinase)
- ATG2B (autophagy related 2B)
- H2AC20 (H2A clustered histone 20)
- DCC (DCC netrin 1 receptor)
- PLPPR5 (phospholipid phosphatase related 5)
- H2AC11 (H2A clustered histone 11)
- IST1 (IST1 factor associated with ESCRT-III)
- HINT3 (histidine triad nucleotide binding protein 3)
- FN1 (fibronectin 1)
- PPIP5K2 (diphosphoinositol pentakisphosphate kinase 2)
- BRD10 (bromodomain containing 10)
- PPP1R15B (protein phosphatase 1 regulatory subunit 15B)
- JUN (Jun proto-oncogene, AP-1 transcription factor subunit)
- RSBN1L (round spermatid basic protein 1 like)
- ARPP19 (cAMP regulated phosphoprotein 19)
- ZMYM4 (zinc finger MYM-type containing 4)
- MAPRE3 (microtubule associated protein RP/EB family member 3)
- CCT2 (chaperonin containing TCP1 subunit 2)
- FOXO4 (forkhead box O4)
- ARID1B (AT-rich interaction domain 1B)
- RIMS1 (regulating synaptic membrane exocytosis 1)
- LRRC55 (leucine rich repeat containing 55)
- HIF1A (hypoxia inducible factor 1 subunit alpha)
- FGD4 (FYVE, RhoGEF and PH domain containing 4)
- CADPS (calcium dependent secretion activator)
- SYNJ2BP (synaptojanin 2 binding protein)
